microRNA set: POLDIP2
Species: Homo sapiens
Database: miEAA, NPInter precursor

microRNAs (6):
- hsa-mir-1305
- hsa-mir-3154
- hsa-mir-4270
- hsa-mir-4498
- hsa-mir-4682
- hsa-mir-658
